Organism: Danio rerio
Source: FishEnrichr library GO Biological Process GeneRIF Predicted zscore
Set type: genes predicted for the term from their co-expression with genes already linked to it

Genes (84):
- greb1 (growth regulating estrogen receptor binding 1)
- dld (deltaD)
- fgfr1a (fibroblast growth factor receptor 1a)
- arf1 (ARF GTPase 1)
- fgf3 (fibroblast growth factor 3)
- sox7 (SRY-box transcription factor 7)
- gli2b (GLI family zinc finger 2b)
- cdh2 (cadherin 2, type 1, N-cadherin (neuronal))
- col18a1a (collagen type XVIII alpha 1 chain a)
- col12a1b (collagen, type XII, alpha 1b)
- gli1 (GLI family zinc finger 1)
- tfap2c (transcription factor AP-2 gamma (activating enhancer binding protein 2 gamma))
- id1 (inhibitor of DNA binding 1, HLH protein)
- ajuba (ajuba LIM protein)
- lama1 (laminin subunit alpha 1)
- sp9 (sp9 transcription factor)
- cers2b (ceramide synthase 2b)
- igf2bp1 (insulin like growth factor 2 mRNA binding protein 1)
- ptbp1a (polypyrimidine tract binding protein 1a)
- meis3 (myeloid ecotropic viral integration site 3)
- fgfr2 (fibroblast growth factor receptor 2)
- fzd2 (frizzled class receptor 2)
- cyp2aa9 (cytochrome P450, family 2, subfamily AA, polypeptide 9)
- alcamb (activated leukocyte cell adhesion molecule b)
- fbn3 (fibrillin 3)
- dlx3b (distal-less homeobox 3b)
- wnt5b (wingless-type MMTV integration site family, member 5b)
- vclb (vinculin b)
- crabp2a (cellular retinoic acid binding protein 2, a)
- frem1b (Fras1 related extracellular matrix 1b)
- frem3 (Fras1 related extracellular matrix 3)
- paics (phosphoribosylaminoimidazole carboxylase, phosphoribosylaminoimidazole succinocarboxamide synthetase)
- dusp6 (dual specificity phosphatase 6)
- wls (Wnt ligand secretion mediator)
- slc16a1b (solute carrier family 16 member 1b)
- gli2a (GLI family zinc finger 2a)
- cd2ap (CD2 associated protein)
- nog1 (noggin 1)
- fzd7a (frizzled class receptor 7a)
- selenon (selenoprotein N)
- ybx1 (Y box binding protein 1)
- ephb4a (eph receptor B4a)
- amotl2a (angiomotin like 2a)
- sec31a (SEC31 homolog A, COPII coat complex component)
- akt2 (AKT serine/threonine kinase 2)
- net1 (neuroepithelial cell transforming 1)
- ednraa (endothelin receptor type Aa)
- inppl1a (inositol polyphosphate phosphatase like 1a)
- gpc4 (glypican 4)
- sulf1 (sulfatase 1)
- meox1 (mesenchyme homeobox 1)
- cemip2 (cell migration inducing hyaluronidase 2)
- smo (smoothened, frizzled class receptor)
- grhl1 (grainyhead like transcription factor 1)
- cav1 (caveolin 1)
- pard6gb (par-6 family cell polarity regulator gamma b)
- creb3l2 (cAMP responsive element binding protein 3 like 2)
- plod1a (procollagen-lysine, 2-oxoglutarate 5-dioxygenase 1a)
- boc (BOC cell adhesion associated, oncogene regulated)
- krt8 (keratin 8)
- tp63 (tumor protein p63)
- mmp15b (matrix metallopeptidase 15b)
- mmp14b (matrix metallopeptidase 14b (membrane-inserted))
- wnt3a (wingless-type MMTV integration site family, member 3A)
- hmcn2 (hemicentin 2)
- cdx4 (caudal type homeobox 4)
- cyp26a1 (cytochrome P450 family 26 subfamily A member 1)
- efnb2b (ephrin B2b)
- ism1 (isthmin 1)
- jam3b (junctional adhesion molecule 3b)
- tbxta (T-box transcription factor Ta)
- lamb1a (laminin subunit beta 1a)
- serpinh1b (serpin peptidase inhibitor, clade H (heat shock protein 47), member 1b)
- prickle1b (prickle homolog 1b)
- notch3 (notch receptor 3)
- pes1 (pescadillo ribosomal biogenesis factor 1)
- mmp11b (matrix metallopeptidase 11b)
- hoxb1a (homeobox B1a)
- ackr3b (atypical chemokine receptor 3b)
- vangl2 (VANGL planar cell polarity protein 2)
- jupa (junction plakoglobin a)
- cad (carbamoyl-phosphate synthetase 2, aspartate transcarbamylase, and dihydroorotase)
- klf6a (KLF transcription factor 6a)
- ephb4b (eph receptor B4b)

Gene set: regulation of establishment of cell polarity (GO:2000114)
